Organism: Homo sapiens
Source: DGIdb

Targets (4):
- ADRB1 (adrenoceptor beta 1): agonist; GuideToPharmacology
- ADRB2 (adrenoceptor beta 2): agonist; GuideToPharmacology
- ADRB3 (adrenoceptor beta 3): agonist; ChEMBL, GuideToPharmacology, TTD, TdgClinicalTrial
- CYP2D6 (cytochrome P450 family 2 subfamily D member 6 (gene/pseudogene)): FDA, PharmGKB

Compound: MIRABEGRON
